gga-miR-12210-5p
Gallus gallus, miRDB v6.0

Method: targets predicted by MirTarget, scored from 50 to 100; a score above 80 is most likely real

Predicted targets, score 80 to 90 (91):
RSFR, GTF2A1, LOC427240, LOC418170, SERINC3, PAQR3, NOTCH2, ONECUT2, FTO, KLF4, ANKHD1, KIF26A, TBC1D32, WDR91, RGS12, TUBB6, IGSF3, SLC8A3, SLC1A2, KLF5, PARP9, SLC38A6, GRHL2, ACOD1, TBL3,
COMMD8, C2orf50, ELOVL4, ASAP1, SHISA5, ADAMTS6, RBPJ, CCSER1, RAB11FIP2, NMBR, SEMA3A, UXS1, NOS1, WNT11, NIPAL3, IL1RAPL2, DPH7, KIDINS220, SELENOOL, EPCIP, UBE2E2, LRP12, STXBP4, CYYR1, TGM3,
TCF3, CHSY1, GSKIP, GREM2, CLDN8, COL4A3, HLCS, ADAM22, ANAPC10, MTM1, INPP5F, NBEA, POU4F1, BDH2, PIAS1, IFIH1, SPOCK1, SRSF10, SYNJ2BP, GABBR2, HDAC11, TRNP1, LOC769646, PCDH18, PAG1,
TMEFF1, ZAP1, PJA2, RASGEF1B, MAL, TOX2, HIVEP2, MLK4, GJB6, FLI1, TNFRSF19, NDUFB9, ARMC8, SYNE3, SLITRK6, TENM1

Predicted targets, score 90 to 100 (35):
- PRPH2 (peripherin 2)
- SCUBE3 (signal peptide, CUB domain and EGF like domain containing 3)
- ITGA6 (integrin subunit alpha 6)
- ING2 (inhibitor of growth family member 2)
- CNTN5 (contactin 5)
- RPH3A (rabphilin 3A)
- KLF7 (Kruppel like factor 7)
- TCF12 (transcription factor 12)
- LDHB (lactate dehydrogenase B)
- LOC101749460 (interleukin-31 receptor subunit alpha-like)
- ADCY7 (adenylate cyclase 7)
- YWHAZ (tyrosine 3-monooxygenase/tryptophan 5-monooxygenase activation protein zeta)
- EIF4H (eukaryotic translation initiation factor 4H)
- PDE10A (phosphodiesterase 10A)
- BLOC1S5 (biogenesis of lysosomal organelles complex 1 subunit 5)
- VEGFC (vascular endothelial growth factor C)
- SFSWAP (splicing factor SWAP homolog)
- FLRT2 (fibronectin leucine rich transmembrane protein 2)
- PPTC7 (PTC7 protein phosphatase homolog)
- TMEM38B (transmembrane protein 38B)
- PCDH7 (protocadherin 7)
- NR5A2 (nuclear receptor subfamily 5 group A member 2)
- SLA (Src like adaptor)
- CCDC32 (coiled-coil domain containing 32)
- ELAVL4 (ELAV like RNA binding protein 4)
- PUDP (pseudouridine 5'-phosphatase)
- HRH1 (histamine receptor H1)
- ARHGAP18 (Rho GTPase activating protein 18)
- TMEM245 (transmembrane protein 245)
- PAX6 (paired box 6)
- PAPD4 (poly(A) RNA polymerase D4, non-canonical)
- EIF4G3 (eukaryotic translation initiation factor 4 gamma 3)
- SULF1 (sulfatase 1)
- HS1BP3 (HCLS1 binding protein 3)
- BMT2 (base methyltransferase of 25S rRNA 2 homolog)

Transcript models since retired from RefSeq, score 80 or more (76):
XM_015295865, XM_004939934, XM_015286139, XM_015290952, XM_015282854, XM_420577, XM_015297676, XM_015279889, XM_015293043, XM_015278160, XM_015282979, XM_004939933, XM_015297152, XM_004945607, XM_015294875, XM_015278639, XM_015289830, XM_015283954, XM_015277504, XM_004937324, XM_015286140, XM_415537, XM_416948, XM_015290950, XM_015278767,
XM_015276063, XM_015277887, XM_015290948, XM_015293355, XM_015276240, XM_015289953, XM_015275538, XM_015276516, XM_015276064, XM_015286512, XM_015294874, XM_015276519, XM_015286142, XM_015290497, XM_015284672, XM_015286136, XM_015283135, XM_015277530, XM_015289642, XM_015283077, XM_015286990, XM_004947466, XM_414379, XM_015283134, XM_015279667,
XM_015276517, XM_015286994, XM_003642397, XM_015277523, XM_015286513, XM_419826, XM_415449, XM_015278649, XM_015297154, XM_015277890, XM_015284630, XM_015286995, XM_015278191, XM_015279666, XM_015284199, XM_015287456, XM_015286152, XM_015277891, XM_015297153, XM_015279875, XM_015292406, XM_015277237, XM_015286992, XM_015284200, XM_015286137,
XM_015284947
